congenital anomalies of kidney and urinary tract syndrome with or without hearing loss, abnormal ears, or developmental delay
Caenorhabditis elegans, Alliance of Genome Resources disease annotations

A syndrome characterized by variable congenital anomalies of the kidney and urinary tract and variable presentation of ear abnormalities, hearing loss, and global developmental delay that has material basis in heterozygous mutation in the PBX1 gene on chromosome 1q23.3 or deletion of a genomic region that includes the PBX1 gene.

Identifier: DOID:0112359
Synonyms: CAKUTHED
Parent terms: is a autosomal dominant disease; is a urinary system disease; is a syndrome; is a Multiple Abnormalities
Evidence codes: IEA electronic annotation

Associated genes (4):
- ceh-40 (Homeobox protein ceh-40): implicated via orthology, IEA based on PBX1 (Hsa), Pbx1 (Mmu)
- D1037.1 (Protein SON): implicated via orthology, IEA based on SON (Hsa)
- ceh-20 (Homeobox protein ceh-20): implicated via orthology, IEA based on PBX1 (Hsa), Pbx1 (Mmu)
- ceh-60 (Homeobox protein ceh-60): implicated via orthology, IEA based on PBX1 (Hsa), Pbx1 (Mmu)
